# PMC10373067__F2

Organism: Homo sapiens
Source: Harmonizome dataset PFOCR Pathway Figure Associations 2024
Set type: pathway
Association: protein-pathway associations extracted from figures in published literature
Measurement: association by literature curation

Bispecific antibody targeting TGFB and PD-L1 for synergistic cancer immunotherapy (Pathway Figure Optical Character Recognition, )

Genes (7):
- FURIN (furin, paired basic amino acid cleaving enzyme)
- TGFBR3 (transforming growth factor beta receptor 3)
- SMAD4 (SMAD family member 4)
- TGFBR1 (transforming growth factor beta receptor 1)
- TGFBR2 (transforming growth factor beta receptor 2)
- SMAD2 (SMAD family member 2)
- SMAD3 (SMAD family member 3)

Study: PMC10373067
Link: https://pfocr.wikipathways.org/figures/PMC10373067__F2.html
